Drug targets in DrugBank (Homo sapiens), drug, status and target genes

Levocarnitine (approved): CPT2, CROT, SLC25A20, CPT1B, CRAT, CES1, MPO, CPT1A, SLC22A4, XDH, SLC25A29, SLC22A5
Perhexiline (approved): CPT2, CPT1B, KCNH2, CPT1A
Avadomide (status not stated): CRBN
Iberdomide (status not stated): CRBN
9-ACETYL-2,3,4,9-TETRAHYDRO-1H-CARBAZOL-1-ONE (experimental): CREBBP
PRI-724 (status not stated): CREBBP
2-aminoisobutyric acid (experimental): CRH, NPY
Corticotropin (approved): CRH, MC2R
D-Phenylalanine (experimental): CRH, KYAT1
Corticorelin ovine triflutate (approved): CRHR1, CRHR2
Crinecerfont (status not stated): CRHR1
Emicerfont (status not stated): CRHR1
Pexacerfont (status not stated): CRHR1
Verucerfont (status not stated): CRHR1
Urocortin-2 (status not stated): CRHR2
(3-Carboxy-2-(R)-Hydroxy-Propyl)-Trimethyl-Ammonium (experimental): CROT, CRAT
3-Carboxy-N,N,N-Trimethyl-2-(Octanoyloxy)Propan-1-Aminium (experimental): CROT
N,N,N-Trimethyl-2-(phosphonooxy)ethanaminium (experimental): CRP, ELSPBP1
NRP409 (status not stated): CRYM, THRA
Nitromethyldethia coenzyme A (experimental): CS
Trifluoroacetonyl coenzyme A (experimental): CS
alpha-Fluoro-carboxymethyldethia coenzyme A complex (experimental): CS
5-CYANO-FURAN-2-CARBOXYLIC ACID [5-HYDROXYMETHYL-2-(4-METHYL-PIPERIDIN-1-YL)-PHENYL]-AMIDE (experimental): CSF1R
6-CHLORO-3-(3-METHYLISOXAZOL-5-YL)-4-PHENYLQUINOLIN-2(1H)-ONE (experimental): CSF1R
Axatilimab (approved): CSF1R
BLZ-945 (status not stated): CSF1R, CSF3R
Vimseltinib (status not stated): CSF1R
KB002 (status not stated): CSF2, CSF2RA
Talimogene laherparepvec (approved, experimental): CSF2
Regramostim (status not stated): CSF2RA
NPI 32101 (status not stated): CSF2RB
Efbemalenograstim alfa (approved): CSF3R
Eflapegrastim (approved): CSF3R
FavId (status not stated): CSF3R
Filgrastim (approved): CSF3R
Lenograstim (approved): CSF3R
Lipegfilgrastim (approved): CSF3R
Pegfilgrastim (approved): CSF3R
IC261 (experimental): CSNK1G2, CSNK1E, CSNK1A1
N-(2-Aminoethyl)-5-Chloroisoquinoline-8-Sulfonamide (experimental): CSNK1G2
